HOXC5 (homeobox C5)
Homo sapiens, ChEA3 tissue library, skin

Content: genes co-expressed with the factor in samples of this tissue

Co-expressed genes (300):
INO80E, ARHGDIA, PRR22, HOXB2, IRF2BP1, CTD-2319I12.10, AKT1S1, BAX, ATAD3A, CCDC106, SCRT2, PRR7, AC139712.2, LMF2, HOXB5, WIZ, UBE2M, RAB5C, MGAT4B, HOXC6, ZBTB45, HSF1, PRKACA, ADAT3, FKBP8,
CCNP, CCDC61, CSPG4P13, TCEA2, SRM, HOXB7, RBM42, ZNF358, DOHH, TMUB1, PRKCSH, GNB2, SENP3, ZNF865, SORBS3, MRPL12, COPE, SCAF1, MAF1, CTDNEP1, ART1, EPN1, SSBP4, U2AF2, GPAA1,
MYPOP, PPP1R14B, SZRD1, ZNF653, IRAK1, NHLRC1, TRIP6, HSD17B1P1, PCDHB8, LRRN4, UBE2J2, PYCR2, AKT1, HOXB6, B4GALT2, HOXB8, CDC37, GPR137, MBD3, ERF, NSMF, ISOC2, STUB1, CDIPT, GSK3A,
PKDREJ, ABHD16B, HOXB4, RIN3, PPP6R1, SF3B4, MAP2K2, PPP1R9B, MRGPRE, NRL, MAPK7, STARD3, MAZ, SF3A2, YKT6, GNA11, URM1, POLDIP2, GRINA, TP53I13, USF2, C11orf68, SCAND1, GGTLC1, CH17-140K24.8,
TMEM129, SIGMAR1, SGTA, ELK1, CENPB, ZNF205, PIK3R2, SIX5, KCTD17, GFER, PACS1, GNL1, TRIM3, PHKG1P2, LRRC73, PPP5C, STX5, SUPT5H, PFN1, FASTK, THOP1, NELFB, CDK16, MRM1, CYP2D6,
PRPF19, PTPA, TPBGL, MZT2B, RPS6KA4, AC020915.2, EMD, TMEM250, FAM90A17, GLI4, NCLN, CFL1, PPP1R26P2, DGKZ, CCDC124, PPP1R16A, H2AX, KLF16, MEPCE, LRRC45, SLC2A4RG, SDF4, PCBP4, TELO2, INPPL1,
TRAF7, RALY, GGT3P, ATF5, SART1, TMEM198, APOA5, FZD8, FAM89B, RAB1B, HOXC8, CYB5R3, PPP1R12C, PTGES2, TGFB1, PSKH1, CPNE6, PPAN, NTF6G, CIZ1, LRP3, CDC42EP1, SLC4A2, DDX49, ZNF777,
EIF4BP3, NUCB1, IMPDH1, CHPF, MRPS34, MRPL4, BAIAP2L2, SCYL1, CLPTM1L, GRK1, RP4-809F18.1, E2F4, RANBP3, PLOD3, NOS2P1, ARFGAP1, TWF2, CALM3, NOS2P2, TSPAN4, DDN, PRPF6, EIF5A, RIC8A, VN2R10P,
AP1S1, REXO1L2P, RP11-451H23.2, TSC22D4, RP11-129H15.4, ADRM1, USP17L21, DYNC2I2, FAM231A, AC136352.2, TEPSIN, BNIP3P30, USP17L19, USP17L12, CD151, NIPA2P1, GGTLC3, OR52M1, ADISSP, MRGPRG, CICP2, TRMT2A, GS1-590J6.2, APH1A, MLF2,
RP13-75G22.1, OR2AG1, OR51G2, AKT2, TAAR1, AP000435.3, ABHD17AP4, RP11-69H14.9, RP11-735A19.2, KLHL17, NIPA2P5, KRT8P12, SLC52A2, RTEL1, SCGB1D5P, RP3-437C15.2, ZNF787, OR51A6P, NEURL4, OR6M3P, GGTLC2, RP11-200A13.3, ARL6IP4, HOXC4, SELENON,
BNIP3P36, AC006499.4, UBE2S, OGFR, RP11-637O19.3, GTPBP6, RP11-356C4.6, TSR3, CTD-2022H16.3, PFDN6, MED25, CAPNS1, SLC9B1P3, C8orf82, LRFN4, ZDHHC1, SIRT6, SNPH, DCAF15, DUS3L, OR5D14, SUMO3, CDC37P1, OR6K2, PIGQ,
AC073135.3, OR2AJ1, TRIM51HP, KHSRPP1, AP2A1, RP11-339F13.2, RNF40, RXRB, MTCH1, TRMT61A, RP11-373N24.2, ZNF428, SLC32A1, MIB2, NDOR1, KLC2, PCDHA14, HOXB3, SOCS5P2, TPRN, TSSK6, RP11-393K19.1, FBXW5, MAPKAPK2, LTBP3
